NONMMUG017491
Mus musculus, miEAA, NPInter mature

microRNAs (4):
- mmu-miR-103-3p
- mmu-miR-107-3p
- mmu-miR-338-3p
- mmu-miR-361-5p
